Organism: Homo sapiens
Source: Harmonizome dataset HPO Gene-Disease Associations
Set type: phenotype
Association: gene-phenotype associations by mapping disease genes to disease phenotypes
Measurement: association by data aggregation

Genes (7):
DOK7 LMNA MKS1 PHGDH RAPSN SKIC3 ZMPSTE24

Gene list: abnormality of the placenta
An abnormality of the placenta, the organ that connects the developing fetus to the uterine wall to enable nutrient uptake, waste elimination, and gas exchange. (Human Phenotype Ontology, HP_0100767)
Link: http://compbio.charite.de/hpoweb/showterm?id=HP:0100767
